ITGA1 (Homo sapiens): relations recorded in curated interaction databases

ITGA1 interacts with ALCAM (BioGRID) [PMID 32801337]; ASGR1 (BIND) [PMID 16008586]; AUP1 (BioGRID/HPRD) [PMID 12042322]; BIN1 (BioGRID/HPRD) [PMID 10094488]; CAV1 (BioGRID) [PMID 34079125]; CD81 (IntAct/BioGRID) [PMID 30024968, 32900848]; CDC42 (BioGRID) [PMID 31871319]; COL13A1 (HPRD) [PMID 10713152]; COL6A3 (HPRD) [PMID 8387021]; COL8A1 (HPRD) [PMID 12482545]; CST6 (BioGRID) [PMID 33961781]; DISC1 (IntAct/BioGRID) [PMID 29961565]; FABP3 (IntAct) [PMID 20802519]; FBXO2 (BioGRID) [PMID 33961781]; GPRC6A (BioGRID) [PMID 26496610]; HSPD1 (BioGRID) [PMID 12887919]; ITGB1 (BIND/DIP/BioGRID/HPRD) [PMID 3546305, 7681433, 8387021, 8428973, 8846021, 10684262 and 1 more]; KCNJ2 (IntAct) [PMID 32541000]; KCNK3 (IntAct) [PMID 36012204]; LAMA1 (BioGRID/HPRD) [PMID 9688542]; LGALS1 (BioGRID) [PMID 33961781]; LGALS3 (IntAct/BioGRID) [PMID 26186194, 28514442, 33961781]; LGALS8 (IntAct/BioGRID) [PMID 26186194, 28514442, 33961781]; LIMK1 (IntAct/BioGRID) [PMID 26496610]; LMAN2L (IntAct/BioGRID) [PMID 28514442, 33961781].
ITGA1 interacts with MAGOH (IntAct/BioGRID) [PMID 26496610]; MATN1 (BioGRID/HPRD) [PMID 10196235]; PTP4A3 (BioGRID) [PMID 16472776]; PTPN2 (BIND/IntAct/HPRD) [PMID 15592458]; PTPN6 (BioGRID) [PMID 12887919]; RAC1 (BioGRID) [PMID 31871319]; RAC2 (BioGRID) [PMID 31871319]; RAC3 (BioGRID) [PMID 31871319]; RHOA (BioGRID) [PMID 31871319]; RHOB (BioGRID) [PMID 31871319]; RHOC (BioGRID) [PMID 31871319]; RHOD (BioGRID) [PMID 31871319]; RHOF (BioGRID) [PMID 31871319]; RHOG (BioGRID) [PMID 31871319]; RHOH (BioGRID) [PMID 31871319]; RHOJ (BioGRID) [PMID 31871319]; RHOQ (BioGRID) [PMID 31871319]; SHARPIN (BioGRID) [PMID 21947080]; SLF2 (IntAct/BioGRID) [PMID 26496610]; TGM2 (HPRD) [PMID 10684262]; TGOLN2 (BioGRID) [PMID 35696571]; TIMP2 (BioGRID) [PMID 12887919]; TLN1 (BioGRID/HPRD) [PMID 11336656]; VIRMA (BioGRID) [PMID 29507755].
ITGA1 is in a complex with COL6A3 (CORUM) [PMID 8387021]; ITGB1 (IntAct/CORUM) [PMID 8387021, 12297042, 14681455, 15592458, 19693543]; PTPN2 (CORUM) [PMID 15592458].